Organism: Homo sapiens
Source: Enrichr library PFOCR Pathways 2023
Set type: genes read from a pathway figure of a published paper
Resource: https://pfocr.wikipathways.org/

Genes (13):
- ASCL1 (achaete-scute family bHLH transcription factor 1)
- ATRX (ATRX chromatin remodeler)
- DAXX (death domain associated protein)
- DLL1 (delta like canonical Notch ligand 1)
- HES5 (hes family bHLH transcription factor 5)
- MYC (MYC proto-oncogene, bHLH transcription factor)
- MYCN (MYCN proto-oncogene, bHLH transcription factor)
- NEUROG2 (neurogenin 2)
- NOTCH1 (notch receptor 1)
- PDGFRA (platelet derived growth factor receptor alpha)
- RBPJ (recombination signal binding protein for immunoglobulin kappa J region)
- RIN1 (Ras and Rab interactor 1)
- TP53 (tumor protein p53)

Set: PMC7347881 F7
Study: PMC7347881
